Gene list: MP_INCREASED_METANEPHRIC_MESENCHYME_APOPTOSIS
Species: Mus musculus
Database: MSigDB 2026.2.Mm, Mammalian Phenotype Ontology
Description: increase in the number of cells of the metanephric mesenchyme (MM) undergoing programmed cell death; usually due to failure of MM cells to interact with the ureteric bud (UB) tips after UB invasion
Exact source: MP:0011386

Members (14):
Amer1, Bcl2, Bmp4, Cdh4, Ctnnbip1, Emx2, Eya1, Fras1, Grem1, Ilk, Osr1, Ret, Sall1, Wt1
